Organism: Drosophila melanogaster
Source: FlyEnrichr library GO Biological Process 2018
Set type: genes annotated to a Gene Ontology biological process

Genes (63):
baz, bdl, beat-Ia, beat-Ib, beat-Ic, beat-IIa, beat-IIb, beat-IIIa, beat-IIIb, beat-IIIc, beat-IV, beat-Va, beat-Vb, beat-Vc, beat-VI, beat-VII, Cad74A, Cad86C, Cad87A, Cad88C, Cad89D, Cad96Ca, Cad96Cb, Cad99C, CadN,
CadN2, Cals, caps, CG34353, chp, Con, ds, Dscam2, Dscam3, ed, Fas1, Fas2, Fas3, ft, fw, fz, glec, hbs, if, ItgaPS4, ItgaPS5, Itgbn, kirre, klg, kug,
Lac, lectin-37Da, lectin-37Db, Lectin-galC1, mew, mys, N, rst, scb, shg, sns, stan, wrapper

Gene set: cell-cell adhesion via plasma-membrane adhesion molecules (GO:0098742)
